KP1NL
Homo sapiens, Harmonizome dataset Achilles Cell Line Gene Essentiality Profiles

cell line derived from pancreas (Cancer Cell Line Encyclopedia)

Set type: cell line
Association: gene-cell line associations by sensitivity of cell line to gene knockdown
Measurement: relative cell proliferation

Increased fitness (128):
- EGLN1 (egl-9 family hypoxia inducible factor 1)
- PDCD1LG2 (programmed cell death 1 ligand 2)
- PLPP4 (phospholipid phosphatase 4)
- HLA-DMB (major histocompatibility complex, class II, DM beta)
- KCNJ9 (potassium inwardly rectifying channel subfamily J member 9)
- POLR2J4 (RNA polymerase II subunit J4 (pseudogene))
- RNF183 (ring finger protein 183)
- PCK1 (phosphoenolpyruvate carboxykinase 1)
- SLC10A2 (solute carrier family 10 member 2)
- CLEC4F (C-type lectin domain family 4 member F)
- ABHD13 (abhydrolase domain containing 13)
- GLUD2 (glutamate dehydrogenase 2)
- RGS9 (regulator of G protein signaling 9)
- S1PR3 (sphingosine-1-phosphate receptor 3)
- ZNF595 (zinc finger protein 595)
- TAS1R1 (taste 1 receptor member 1)
- MAP7D1 (MAP7 domain containing 1)
- MYEF2 (myelin expression factor 2)
- SIM2 (SIM bHLH transcription factor 2)
- SKI (SKI proto-oncogene)
- STK17B (serine/threonine kinase 17b)
- SLC22A12 (solute carrier family 22 member 12)
- CITED4 (Cbp/p300 interacting transactivator with ED-rich tail 4)
- RRM1 (ribonucleotide reductase catalytic subunit M1)
- MAP3K2 (mitogen-activated protein kinase kinase kinase 2)
- ST8SIA2 (ST8 alpha-N-acetyl-neuraminide alpha-2,8-sialyltransferase 2)
- MOCS3 (molybdenum cofactor synthesis 3)
- MAPRE2 (microtubule associated protein RP/EB family member 2)
- NOS2 (nitric oxide synthase 2)
- ZNF624 (zinc finger protein 624)
- SMC1A (structural maintenance of chromosomes 1A)
- SRI (sorcin)
- PTPRN2 (protein tyrosine phosphatase receptor type N2)
- RAB36 (RAB36, member RAS oncogene family)
- SNRPE (small nuclear ribonucleoprotein polypeptide E)
- OR1G1 (olfactory receptor family 1 subfamily G member 1)
- SLC9A5 (solute carrier family 9 member A5)
- CTTN (cortactin)
- PCLO (piccolo presynaptic cytomatrix protein)
- FAM3C (FAM3 metabolism regulating signaling molecule C)
- BAZ1A (bromodomain adjacent to zinc finger domain 1A)
- RAD9A (RAD9 checkpoint clamp component A)
- CD300C (CD300c molecule)
- ATP2C1 (ATPase secretory pathway Ca2+ transporting 1)
- H3C11 (H3 clustered histone 11)
- H1-2 (H1.2 linker histone, cluster member)
- TNFRSF13C (TNF receptor superfamily member 13C)
- CRADD (CARD and death domain containing adaptor protein)
- CNKSR2 (connector enhancer of kinase suppressor of Ras 2)
- PLSCR3 (phospholipid scramblase 3)
- CNTFR (ciliary neurotrophic factor receptor)
- RABGGTA (Rab geranylgeranyltransferase subunit alpha)
- TRMT1 (tRNA methyltransferase 1)
- HOXC5 (homeobox C5)
- KCNH8 (potassium voltage-gated channel subfamily H member 8)
- ZNF579 (zinc finger protein 579)
- CASP14 (caspase 14)
- SMPD3 (sphingomyelin phosphodiesterase 3)
- PAPPA2 (pappalysin 2)
- IGFBP6 (insulin like growth factor binding protein 6)
- ITGA3 (integrin subunit alpha 3)
- FBLN1 (fibulin 1)
- LOC650157
- KRT6A (keratin 6A)
- RAB9A (RAB9A, member RAS oncogene family)
- MGAT4C (MGAT4 family member C)
- DDX60 (DExD/H-box helicase 60)
- MLLT1 (MLLT1 super elongation complex subunit)
- OSGEP (O-sialoglycoprotein endopeptidase)
- KAT14 (lysine acetyltransferase 14)
- USP6 (ubiquitin specific peptidase 6)
- SYNPR (synaptoporin)
- MYB (MYB proto-oncogene, transcription factor)
- ERVW-1 (endogenous retrovirus group W member 1, envelope)
- RHPN1 (rhophilin Rho GTPase binding protein 1)
- SSX2 (SSX family member 2)
- CWC15 (CWC15 spliceosome associated protein)
- CRNN (cornulin)
- RTP1 (receptor transporter protein 1)
- CSTB (cystatin B)
- IVD (isovaleryl-CoA dehydrogenase)
- OR2L3 (olfactory receptor family 2 subfamily L member 3)
- CSGALNACT1 (chondroitin sulfate N-acetylgalactosaminyltransferase 1)
- SLC29A3 (solute carrier family 29 member 3)
- HMGN2 (high mobility group nucleosomal binding domain 2)
- RICTOR (RPTOR independent companion of MTOR complex 2)
- FGF13 (fibroblast growth factor 13)
- SLC37A1 (solute carrier family 37 member 1)
- ZFP37 (ZFP37 zinc finger protein)
- RIMS3 (regulating synaptic membrane exocytosis 3)
- ABCA6 (ATP binding cassette subfamily A member 6)
- MAP3K12 (mitogen-activated protein kinase kinase kinase 12)
- PAPOLA (poly(A) polymerase alpha)
- DPRX (divergent-paired related homeobox)
- ZNF721 (zinc finger protein 721)
- FZD4 (frizzled class receptor 4)
- WDR83 (WD repeat domain 83)
- SUPT5H (SPT5 homolog, DSIF elongation factor subunit)
- PSMC4 (proteasome 26S subunit, ATPase 4)
- BAZ1B (bromodomain adjacent to zinc finger domain 1B)
- ERBIN (erbb2 interacting protein)
- TK1 (thymidine kinase 1)
- ENTPD2 (ectonucleoside triphosphate diphosphohydrolase 2)
- ROGDI (rogdi atypical leucine zipper)
- HSPA4 (heat shock protein family A (Hsp70) member 4)
- GPSM1 (G protein signaling modulator 1)
- CES1 (carboxylesterase 1)
- RHBDD2 (rhomboid domain containing 2)
- PRKD1 (protein kinase D1)
- PSMC6 (proteasome 26S subunit, ATPase 6)
- SLC6A7 (solute carrier family 6 member 7)
- VIM (vimentin)
- USP32 (ubiquitin specific peptidase 32)
- ZNF92 (zinc finger protein 92)
- SARDH (sarcosine dehydrogenase)
- GLUD1 (glutamate dehydrogenase 1)
- ZNF546 (zinc finger protein 546)
- ACOT2 (acyl-CoA thioesterase 2)
- CBLIF (cobalamin binding intrinsic factor)
- PM20D1 (peptidase M20 domain containing 1)
- NDUFB4 (NADH:ubiquinone oxidoreductase subunit B4)
- ZNF672 (zinc finger protein 672)
- KAT8 (lysine acetyltransferase 8)
- CCL21 (C-C motif chemokine ligand 21)
- HMGN1 (high mobility group nucleosome binding domain 1)
- ZNF707 (zinc finger protein 707)
- MAD1L1 (mitotic arrest deficient 1 like 1)
- TFG (trafficking from ER to golgi regulator)

Decreased fitness (139):
TIPE2, TAS2R50, S1PR5, PCDHGC3, GSK3A, LMNA, FRAS1, SLC6A4, NUP214, HELLS, AKR1C3, RUNDC3A, HMOX2, PTPRF, CRMP1, MDH1B, CSNK1E, TENT4A, GAPDHS, FKBP1A, SRSF2, NDUFA5, OGG1, SLC2A1, NUP107,
WFIKKN2, CLDN8, RHOB, TIRAP, FCRL5, MS4A7, CTDNEP1, ARSA, AKAP8, PGAP1, CHID1, ACSL3, MED30, SRPRA, SV2B, CSF2RA, MBD1, USP14, CIRSR, ATP5F1C, NR1I2, CSF1, ZNF708, SLC3A2, TONSL,
PRPF18, SERPINB5, ZNF835, SLC39A5, FGF21, XPNPEP3, CAND1, SLC1A5, SFSWAP, PIP4K2C, PCBP1, STK3, PCDHA11, USP49, SLC25A27, ELF1, CHD2, CBR3, RACGAP1, PCDHB4, ERCC1, PFKFB3, ZC3HAV1, KRT19, MGP,
IFNA5, SLC9A8, EFHC1, NR3C1, ANKRD49, GNAT1, ACTN4, NF1, NME1, PREPL, KAT7, PDE4DIP, BPGM, SATL1, PTGS2, RAB17, UGT2B4, PTGDS, ADGRL2, C17orf75, SLC22A9, TRIM49, NKX2-5, LANCL2, SLC2A11,
RCN2, SLC2A3, GRIN3A, CXCR2, UCP3, MS4A2, ZNF208, NDUFA11, PRPF38B, PSME1, ACVRL1, ICOS, PRSS35, NELL1, HLA-DRB1, RIOK1, POLR3B, G6PC2, TMF1, GDF2, PAQR4, PIK3R1, SMG1, MED26, DDX19B,
IGF2BP1, ZNF84, TNFSF15, ACOX3, EPB41L1, ACAT2, TSKU, GYS1, CDS1, COX4I1, KISS1R, HCAR2, SLA2, S100A3
